Set: regulation of hydrolase activity (GO:0051336)
Species: Caenorhabditis elegans
Database: WormEnrichr library GO Biological Process GeneRIF
Set type: genes linked to the term through PubMed papers that mention both

Genes (56):
- sorf-1 (Suppressor of organelle fusion 1)
- wdr-23 (DDB1- and CUL4-associated factor 11 homolog)
- nhx-2 (Na(+)/H(+) exchanger protein 2)
- ksr-1 (Kinase suppressor of Ras A)
- dcap-1 (mRNA-decapping enzyme 1)
- rhgf-2 (DH domain-containing protein)
- pph-5 (Serine/threonine specific protein phosphatases domain-containing protein;Serine/threonine-protein phosphatase 5)
- bpnt-1 (3'(2'),5'-bisphosphate nucleotidase 1)
- unc-73 (CRAL-TRIO domain-containing protein;DH domain-containing protein;Rho guanine nucleotide exchange factor 26;Triple functional domain protein)
- hsp-60 (Chaperonin homolog Hsp-60, mitochondrial;Heat shock protein 60)
- cdc-25.2 (M-phase inducer phosphatase;M-phase inducer phosphatase cdc-25.2)
- mig-2 (Ras-related C3 botulinum toxin substrate 1;Signal recognition particle protein)
- xrn-2 (5'-3' exoribonuclease 2 homolog)
- dop-3 (Dopamine receptor 3)
- alg-2 (Protein argonaute-1)
- gdi-1 (Rab GDP dissociation inhibitor)
- dpy-28 (Condensin complex subunit 1)
- pash-1 (DRBM domain-containing protein)
- ssup-72 (RNA polymerase II subunit A C-terminal domain phosphatase ssup-72)
- smcl-1 (Structural maintenance of chromosomes-like protein 1)
- lin-23 (F-box domain-containing protein;F-box/WD repeat-containing protein lin-23)
- hsp-90 (Heat shock protein 90)
- mir-35 (ncRNA)
- pbo-1 (EF-hand domain-containing protein)
- ain-2 (ALG-1)
- cdc-42 (Cell division control protein 42 homolog)
- pmk-3 (Mitogen-activated protein kinase pmk-3;mitogen-activated protein kinase)
- ain-1 (ALG-1 INteracting protein)
- ubxn-3 (UBX domain-containing protein 3)
- dpy-27 (Chromosome condensation protein dpy-27)
- paxt-1 (Partner of xrn-2 protein 1)
- elt-2 (Transcription factor elt-2)
- dlc-1 (Dynein light chain 1, cytoplasmic)
- sep-1 (Separin homolog sep-1)
- alg-1 (Protein argonaute-1)
- grk-2 (G protein-coupled receptor kinase 2)
- rab-10 (Ras-related protein Rab-10)
- unc-116 (Kinesin heavy chain)
- lin-45 (Raf homolog serine/threonine-protein kinase)
- par-1 (Serine/threonine-protein kinase par-1)
- gmeb-1 (SAND domain-containing protein)
- mrck-1 (Serine/threonine-protein kinase mrck-1;non-specific serine/threonine protein kinase)
- dpy-26 (Condensin complex subunit dpy-26)
- skn-1 (BZIP domain-containing protein;Protein skinhead-1)
- daf-2 (Insulin-like receptor subunit beta;Protein kinase domain-containing protein;receptor protein-tyrosine kinase)
- nca-2 (Ion transport domain-containing protein)
- crml-1 (CARMIL pleckstrin homology domain-containing protein)
- gsp-1 (Serine/threonine-protein phosphatase PP1-alpha)
- dcap-2 (m7GpppN-mRNA hydrolase dcap-2)
- cps-6 (Endonuclease G, mitochondrial)
- gsp-2 (Serine/threonine-protein phosphatase PP1-beta)
- dma-1 (LRRCT domain-containing protein)
- let-502 (Rho-associated protein kinase let-502)
- ced-10 (Ras-related protein ced-10)
- daf-16 (Forkhead box protein O)
- sorf-2 (Suppressor of organelle fusion 2)
